# ABalppa

Organism: Caenorhabditis elegans
Source: Alliance of Genome Resources curated wild-type expression

embryonic cell

Genes expressed here (4):
- pes-1 (Forkhead box protein pes-1): (Nematoda Life Stage, in situ reporter) PMID:8162851
- ceh-13 (Homeobox protein ceh-13): (Nematoda Life Stage, immunohistochemistry) PMID:9334268; (Nematoda Life Stage, immunohistochemistry) PMID:10068646
- egl-18 (Putative transcription factor egl-18): (Nematoda Life Stage, in situ reporter) PMID:11532911
- elt-6 (Transcription factor elt-6): (Nematoda Life Stage, in situ reporter) PMID:11532911

Identifier: WBbt:0006741
Parent terms: is a embryonic cell
